NCI-H1155
Homo sapiens, Enrichr library DepMap CRISPR GeneDependency CellLines 2023

Set type: genes whose CRISPR knockout reduces the fitness of a cancer cell line
Resource: https://depmap.org/

Genes (344):
AARS2, ACACA, ADAT3, AGPAT1, ALDOC, ALPK3, ANAPC13, ANKRD65, ATIC, ATP5ME, ATP5MG, ATP5MGL, ATP5PF, ATP5PO, ATXN10, ATXN2, ATXN7L3, AURKAIP1, BAP1, BCS1L, BET1, BNIP2, BOLA3, BRAT1, BRD1,
C17orf58, C18ORF21, C1D, C1QBP, C9orf78, CAD, CAMLG, CASC3, CCDC137, CCNF, CEP55, CEPT1, CHD8, CHMP1A, CHTF8, CIRSR, CIT, CITED4, COA3, COA5, COA6, COA7, COASY, COG2, COG4,
COG5, COG7, COQ2, COQ5, COX10, COX11, COX14, COX18, COX4I1, COX5B, COX6B1, COX6C, COXFA4, CPOX, CREBBP, CTC1, CTRB2, CUL2, CWC25, CXADR, CYC1, DARS2, DCTN1, DDX19A, DDX28,
DHX30, DIDO1, DLD, DLST, DNAJC2, DNLZ, DPPA3, DPY30, DYRK1A, E2F3, EARS2, ECSIT, EED, EEF1A1, EIF1AY, EIF5B, EP300, ERAL1, EXOC4, FARS2, FASN, FASTKD4, FASTKD5, FCGR1A, FIG4,
FIS1, FZR1, GADD45GIP1, GATB, GATC, GFM1, GJC1, GLRX5, GOLGA6L6, GOLGA8N, GOLT1B, GPATCH1, GRAP, GRSF1, GTPBP10, H3-4, HARS2, HBS1L, HEATR3, HIGD2A, HIKESHI, HMBS, HSPA14, HUS1, IBA57,
IDH3A, IMMT, INTS4, ISCA1, KAT7, KDM4A, KGD4, KIF14, KIF20B, KLF16, KMT2A, KMT2B, KRAS, KRT18, KRT8, KRTAP10-9, KRTAP21-1, KRTAP5-3, KRTAP9-6, LARS2, LCE1F, LCE2C, LENG1, LIAS, LIG1,
LRRC37A3, MAP1LC3B, MBTPS2, MCMBP, MEAF6, MED10, MED7, METTL1, METTL17, MIMS1, MIPEP, MRM2, MRM3, MRPL11, MRPL12, MRPL13, MRPL14, MRPL15, MRPL16, MRPL17, MRPL18, MRPL19, MRPL2, MRPL20, MRPL22,
MRPL23, MRPL24, MRPL28, MRPL3, MRPL40, MRPL44, MRPL46, MRPL47, MRPL48, MRPL50, MRPL51, MRPL54, MRPL58, MRPL9, MRPS15, MRPS17, MRPS18B, MRPS18C, MRPS2, MRPS25, MRPS26, MRPS27, MRPS28, MRPS30, MRPS31,
MRPS33, MRPS35, MRPS6, MRPS7, MRPS9, MT1X, MTFMT, MTG1, MTIF3, MTRF1L, MYCN, NAF1, NARS2, NDUFA10, NDUFA13, NDUFA2, NDUFA5, NDUFA6, NDUFA8, NDUFA9, NDUFAF4, NDUFB1, NDUFB2, NDUFB4, NDUFB5,
NDUFB6, NDUFB8, NDUFC1, NDUFS1, NDUFS2, NDUFS7, NDUFV1, NFE2L3, NFYA, NGRN, NPM1, NSRP1, NSUN4, OLA1, OR4C46, ORC3, PARN, PARS2, PC, PDCD5, PDCD6IP, PDSS1, PDSS2, PFAS, PFDN4,
PIK3R4, PITRM1, PNKP, POLR1G, POLR2M, POT1, PPA2, PRCC, PRORP, PSMF1, PTCD1, QRSL1, RARS2, RBIS, RBSN, RCC1L, RFC1, RHBDF1, RNF40, RPL13A, RPL15, RPL21, RPL23A, RPL35A, RPL36A,
RPL6, RPL7L1, RPS10, RPS2, RPSA, RPUSD3, RPUSD4, RRN3, RTN4IP1, RTRAF, RTTN, SCO1, SCO2, SDHA, SDHAF2, SDHB, SLC16A1, SLC25A19, SLC25A26, SLC25A51, SLIRP, SMG1, SNRNP48, SNRPD3, SPAG5,
SPRR1B, SRRM2, SSBP1, STN1, SUZ12, SVBP, TACC3, TEFM, TIMM50, TIMM8A, TMEM242, TMX2, TOMM70, TPRKB, TRMT10C, TRMT6, TRMT61A, TRUB2, TSEN34, TSFM, TSPYL5, TUFM, TWNK, UBAP2L, UBE2S,
UQCC1, UQCC2, UQCC3, UQCR10, UQCRB, UQCRQ, UTP14A, VPS45, WAC, WARS2, WDR36, WDR4, WDR70, YME1L1, YWHAZ, ZFC3H1, ZNF593, ZNF622, ZNHIT1
